GO Molecular Function Annotations 2025
Organism: Homo sapiens
Source: Harmonizome
curated annotations of genes with molecular functions

phosphatidylethanolamine transfer activity: BLTP1, MTTP, PLTP
sphingolipid transfer activity: CERT1, PITPNB, PLTP
sucrose:proton symporter activity: SLC45A1, SLC45A2, SLC45A3, SLC45A4
protein farnesyltransferase activity: CHURC1-FNTB, FNTA
  Catalysis of the reaction: farnesyl diphosphate + protein-cysteine = S-farnesyl protein + diphosphate. (Gene Ontology, GO_0004660)
N-hydroxyarylamine O-acetyltransferase activity: SLC38A1
GDP-L-fucose synthase activity: GFUS
  Catalysis of the reaction: GDP-L-fucose + NAD+ = GDP-4-dehydro-6-deoxy-D-mannose + NADH + H+. (Gene Ontology, GO_0050577)
hypotaurine monooxygenase activity: FMO1, FMO3
interleukin-18 binding: IL18BP, IL18R1
  Interacting selectively and non-covalently with interleukin-18. (Gene Ontology, GO_0042007)
glutamate racemase activity: SDSL
estradiol binding: HSD17B1
taste receptor binding: REEP2
  Interacting selectively and non-covalently with a taste receptor. (Gene Ontology, GO_0031883)
CCR1 chemokine receptor binding: CCL23, CCL3, CCL4, CCL5, CCL7, CREB3L4
  Interacting selectively and non-covalently with a CCR1 chemokine receptor. (Gene Ontology, GO_0031726)
acyl-L-homoserine-lactone lactonohydrolase activity: PON1, PON2, PON3
aromatase activity: CYP19A1, CYP2D7
  Catalysis of the reduction of an aliphatic ring to yield an aromatic ring. (Gene Ontology, GO_0070330)
phosphoribosylformylglycinamidine cyclo-ligase activity: GART
  Catalysis of the reaction: 2-(formamido)-N(1)-(5-phospho-D-ribosyl)acetamidine + ATP = 5-amino-1-(5-phospho-D-ribosyl)imidazole + ADP + 2 H(+) + phosphate. (Gene Ontology, GO_0004641)
C-X-C chemokine receptor activity: ACKR3, CXCR1, CXCR2, CXCR4, GPR35
  Combining with a C-X-C chemokine and transmitting the signal from one side of the membrane to the other to initiate a change in cell activity. A C-X-C chemokine has a single amino acid between the first two cysteines of the characteristic four cysteine motif. (Gene Ontology, GO_0016494)
neuregulin receptor activity: ERBB3, ERBB4, RTN4R
NAD+ kinase activity: NADK, NADK2
  Catalysis of the reaction: ATP + NAD(+) = ADP + 2 H(+) + NADP(+). (Gene Ontology, GO_0003951)
ketoreductase activity: AKR1C3
  Catalysis of the reduction of a ketone group to form the corresponding alcohol. (Gene Ontology, GO_0045703)
alpha-L-fucosidase activity: FUCA1, FUCA2
  Catalysis of the reaction: an alpha-L-fucoside + H2O = an alcohol + L-fucose. (Gene Ontology, GO_0004560)
polyamine oxidase activity: PAOX, SMOX
  Catalysis of the oxidative degradation or interconversion of polyamines. (Gene Ontology, GO_0046592)
IMP 5'-nucleotidase activity: NT5C1A, NT5C2, NT5E
purine nucleoside binding: OARD1
  Interacting selectively and non-covalently with a purine nucleoside, a compound consisting of a purine base linked either to ribose or deoxyribose. (Gene Ontology, GO_0001883)
phenanthrene-9,10-epoxide hydrolase activity: AKR7A2
  Catalysis of the reaction: phenanthrene-9,10-oxide + H2O = trans-9,10-dihydrodiolphenanthrene. (Gene Ontology, GO_0019119)
benzodiazepine receptor binding: DBI, RIMBP3, RIMBP3B, RIMBP3C, TSPOAP1
  Interacting selectively and non-covalently with the peripheral benzodiazepine receptor (PBR). (Gene Ontology, GO_0030156)
cysteine-tRNA ligase activity: CARS1, CARS2
  Catalysis of the reaction: ATP + L-cysteine + tRNA(Cys) = AMP + diphosphate + L-cysteinyl-tRNA(Cys). (Gene Ontology, GO_0004817)
very-long-chain enoyl-CoA reductase activity: TECR
mannan binding: FCN2, REG4
  Interacting selectively and non-covalently with mannan. (Gene Ontology, GO_2001065)
protein-succinyllysine desuccinylase activity: SIRT5, SIRT7
  Catalysis of the reaction: protein-succinyllysine + H2O => protein-lysine + succinate. This reaction is the removal of a succinyl group (CO-CH2-CH2-CO) from a succinylated lysine residue of a protein or peptide. (Gene Ontology, GO_0036055)
ubiquitin-like protein-specific endopeptidase activity: SENP1, SENP2, SENP5, SENP6, SENP7
